FRK1
Saccharomyces cerevisiae, YeastEnrichr library PPI Hubs BioGRID 2018

Set type: interaction partners of the named gene

Genes (108):
- ABP140 (tRNA(Thr) (cytosine(32)-N(3))-methyltransferase)
- ADO1 (adenosine kinase)
- AIM3 (Aim3p)
- AMD1 (AMP deaminase)
- ANB1 (translation elongation factor eIF-5A)
- ANT1 (Ant1p)
- ARP8 (Arp8p)
- ASF1 (nucleosome assembly factor ASF1)
- ATG19 (Atg19p)
- ATP14 (F1F0 ATP synthase subunit h)
- BFR2 (rRNA-processing protein BFR2)
- BRE1 (E3 ubiquitin-protein ligase BRE1)
- BUD27 (prefoldin-like protein)
- CCR4 (CCR4-NOT core exoribonuclease subunit CCR4)
- CDC15 (serine/threonine protein kinase CDC15)
- CDC33 (translation initiation factor eIF4E)
- CIC1 (Cic1p)
- CLC1 (clathrin light chain CLC1)
- CNS1 (HSP70/90 family co-chaperone CNS1)
- COS4 (Cos4p)
- CRZ1 (DNA-binding transcription factor CRZ1)
- DDR48 (DNA damage-responsive protein 48)
- DHH1 (DExD/H-box ATP-dependent RNA helicase DHH1)
- DRE2 (electron carrier DRE2)
- DRS1 (putative ATP-dependent RNA helicase)
- EDE1 (Ede1p)
- ELF1 (Elf1p)
- EMA35 (Ema35p)
- ERB1 (ribosome biogenesis protein ERB1)
- ESBP6 (Esbp6p)
- FAA3 (long-chain fatty acid-CoA ligase FAA3)
- GCD1 (translation initiation factor eIF2B subunit gamma)
- GIR2 (Gir2p)
- GLO3 (ADP-ribosylation factor GTPase-activating protein)
- GSY2 (glycogen (starch) synthase GSY2)
- GUP1 (O-acyltransferase)
- GUS1 (glutamate--tRNA ligase GUS1)
- HBT1 (Hbt1p)
- HEK2 (Hek2p)
- HSP82 (Hsp90 family chaperone HSP82)
- IPA1 (putative polyadenylation protein)
- JJJ3 (Jjj3p)
- LEO1 (Paf1-complex subunit LEO1)
- LFT1 (Lft1p)
- LGE1 (Lge1p)
- MAK21 (RNA-binding ribosome biosynthesis protein MAK21)
- MAK5 (ATP-dependent RNA helicase)
- MAM33 (Mam33p)
- MPT5 (Mpt5p)
- MRM1 (Mrm1p)
- MST27 (DUP240 family protein MST27)
- NAB2 (mRNA-binding protein NAB2)
- NAB3 (Nab3p)
- NAP1 (histone chaperone NAP1)
- NHP10 (Nhp10p)
- NOP12 (rRNA-processing protein NOP12)
- NOP7 (mRNA-binding ribosome synthesis protein NOP7)
- NTA1 (amidase)
- PAH1 (phosphatidate phosphatase PAH1)
- PDI1 (protein disulfide isomerase PDI1)
- PLP2 (Plp2p)
- POL5 (DNA-directed DNA polymerase)
- PTC1 (type 2C protein phosphatase PTC1)
- PUF3 (mRNA-binding protein PUF3)
- PWP1 (rRNA-processing protein PWP1)
- QCR6 (ubiquinol--cytochrome-c reductase subunit 6)
- RAD2 (ssDNA endodeoxyribonuclease RAD2)
- RAD23 (Rad23p)
- RDI1 (Rdi1p)
- RIM11 (serine/threonine protein kinase RIM11)
- RLP7 (Rlp7p)
- RNA1 (GTPase-activating protein RNA1)
- RNH70 (Rnh70p)
- RPB10 (DNA-directed RNA polymerase core subunit RPB10)
- RPF2 (rRNA-binding ribosome biosynthesis protein RPF2)
- RRP1 (Rrp1p)
- RRP12 (mRNA-binding protein RRP12)
- RRP14 (ribosome biosynthesis protein RRP14)
- SAG1 (Sag1p)
- SEC2 (guanine nucleotide exchange factor SEC2)
- SES1 (serine--tRNA ligase SES1)
- SFC1 (Sfc1p)
- SGS1 (ATP-dependent DNA helicase SGS1)
- SIS2 (phosphopantothenoylcysteine decarboxylase complex subunit SIS2)
- SLA1 (cytoskeletal protein-binding protein SLA1)
- SPT16 (chromatin-remodeling protein SPT16)
- SSE2 (adenyl-nucleotide exchange factor SSE2)
- TDA1 (protein kinase TDA1)
- TIF2 (translation initiation factor eIF4A)
- TPA1 (oxidative DNA demethylase)
- TRL1 (tRNA ligase)
- TRM13 (tRNA:m4X modification enzyme)
- UBC8 (E2 ubiquitin-conjugating protein UBC8)
- VAM6 (Vam6p)
- VPS75 (Vps75p)
- WHI3 (mRNA-binding protein WHI3)
- WWM1 (Wwm1p)
- YAP3 (Yap3p)
- YBR053C (regucalcin)
- YGR017W (uncharacterized protein)
- YIG1 (Yig1p)
- YJR124C (uncharacterized protein)
- YJR142W (uncharacterized protein)
- YJR154W (uncharacterized protein)
- YMR155W (uncharacterized protein)
- YNL284C-A (gag protein)
- YOL107W (uncharacterized protein)
- YPR137C-A (gag protein)
